Curated Gene Ontology annotations of one organism
Evidence codes: ISS sequence or structural similarity

extracellular region (cellular component, GO:0005576)
- incA (Inclusion membrane protein A): located in, ISS

Organism: Chlamydia trachomatis G/9301
